# abnormal free fatty acids level

Organism: Mus musculus
Source: Mouse Genome Informatics, Mammalian Phenotype annotations of single-gene genotypes

any anomaly in the concentration of the fatty acids which occur in plasma as a result of lipolysis in adipose tissue or when plasma triacyglycerols are taken into tissues

Genes whose perturbation gives this phenotype (6):
- Cav1 (caveolin 1, caveolae protein): Cav1<tm1Mls>/Cav1<tm1Mls> PMID:22326219
- Echs1 (enoyl Coenzyme A hydratase, short chain, 1, mitochondrial): Echs1<em1Jynz>/Echs1<+> PMID:31690668
- Fabp3 (fatty acid binding protein 3, muscle and heart): Fabp3<Gt(XE705)Byg>/Fabp3<Gt(XE705)Byg> PMID:21044951
- Gfral (GDNF family receptor alpha like): Gfral<tm1Lex>/Gfral<tm1Lex> PMID:28953886
- Lgals12 (lectin, galactose binding, soluble 12): Lgals12<tm1Ftl>/Lgals12<tm1Ftl> PMID:21969596
- Pnpla1 (patatin-like phospholipase domain containing 1): Pnpla1<tm1Murm>/Pnpla1<tm1Murm> PMID:28248300; Pnpla1<tm1a(KOMP)Wtsi>/Pnpla1<tm1a(KOMP)Wtsi> PMID:28369476

Further genes annotated to more specific terms (226):
Krt7, Ceacam16, Lipa, Iigp1c, Ucp1, Osmr, Klc2, Aldh2, Kdm3a, Pycr1, Mir22, Irf8, Ppil3, Fads3, Igf2bp2, Rnf169, Insr, Cacna2d3, Ypel4, Map3k1, Arrb2, Tyk2, Itga8, Ncor1, Cebpb,
Cdk15, G0s2, Neu2, C3, Bbs12, Nr1h4, Hadha, Actb, Zbtb32, Lipe, Acot13, Mmp8, Ehd2, Snf8, Arv1, Nsun2, Adcyap1, Pex11a, Rpn2, Slc6a3, Gck, Bcat2, Crhr2, Polr2h, Lonrf3,
Bscl2, Ank2, Slc2a4, Mpzl3, Plaat3, 3930402G23Rik, Resp18, Foxo1, Ccny, Cldn19, Scube3, Agpat2, Ap2a2, Bmal1, Ift25, Gfm1, Rock2, Lgals7, Tigit, Cenpo, Inpp5k, Mgat4a, Agtrap, Frrs1, Mier1,
Stard10, Cbl, Cavin1, Ldlr, Plin2, Them5, Snrk, Dip2b, Csf2, Irs1, Pon3, Sra1, Tlr2, Cidec, Ffar2, Adra1b, Ralgapa1, Ap4e1, Hspb3, Pgrmc1, Zfp637, Hnf4a, Sec24a, Bco1, Pparg,
C5ar1, Ces1d, Ccdc18, Zdhhc4, Slc27a5, Trmt10a, C1qtnf1, Plscr3, Scp2, Cyb5d1, Foxa2, Hbs1l, Nucb2, Nfkbid, Zfp346, Plin1, Rfc1, Dap, Dusp1, Emid1, Ces1g, Ncoa3, Pex2, Ccdc80, Cpt1a,
Mindy1, Irs2, Msx1, Apol6, Hrh1, Pnpla2, Nos3, Ppargc1b, Mlxipl, Kmt2b, Cldn12, C1qtnf2, Pitx3, Abcg8, Crbn, Nadk2, Tbc1d22a, Rpa1, Tbc1d4, Fam13a, Inppl1, Nuak2, Dhx30, Acadl, Kcnh3,
Ecscr, Sdha, Fgf21, Sgms2, Gt(ROSA)26Sor, Sidt2, Ccdc120, Pde3b, Ccl2, Chd7, Angptl3, Rarres2, H1f10, Asxl1, Pdk4, Mc4r, Acss1, Adck2, Tnf, Prep, Ppm1l, Ctf1, Ahsg, Ppara, Dnajc9,
Apoa2, Dnajc15, Rint1, Tpgs2, Palb2, Ncald, Col18a1, Dennd5b, Crtc3, Adipoq, Npy1r, Sorbs2, Nmu, Plin5, Hadh, Lpin2, Ca7, Cideb, Txnip, Diaph3, C3ar1, Sar1b, Ska2, Zeb1, Ucp3,
Fgl1, Acacb, Lep, Cc2d1b, C2cd5, Dgat2, Chn1, Phyh, Angptl6, Bloc1s2, Lepr, Prkaa2, Dctn4, Apc, Or4m1, Crebbp, Kif26b, Syce1l, Dop1b, Dpy19l3, Nfkb1, Cd36, Ankrd26, Osm, Epm2a,
Dbn1

Identifier: MP:0010358
Synonyms: abnormal FFA level; abnormal free fatty acid level; abnormal non-esterified fatty acids level
Parent terms: is a abnormal fatty acids level
Child terms with annotated genes: abnormal circulating free fatty acids level (219); increased muscle free fatty acids level (1); increased liver free fatty acids level (7); decreased liver free fatty acids level (8)
